Organism: Mus musculus
Source: Gene Ontology annotations
Aspect: biological process
Evidence codes: IBA biological aspect of ancestor; IMP mutant phenotype; ISO sequence orthology; ISS sequence or structural similarity

Genes annotated directly (10):
- Hoxa2 (homeobox A2): acts upstream of or within, IMP PMID:16221728
- Foxc2 (forkhead box C2): acts upstream of or within, IMP PMID:9409679
- Rdh10 (retinol dehydrogenase 10 (all-trans)): acts upstream of or within, IMP PMID:17473173
- Nipbl (NIPBL cohesin loading factor): acts upstream of or within, IMP PMID:19763162 | involved in, IBA
- Mef2c (myocyte enhancer factor 2C): acts upstream of or within, IMP PMID:17420000
- Chst11 (carbohydrate sulfotransferase 11): acts upstream of or within, IMP PMID:16079159
- Mthfd1l (methylenetetrahydrofolate dehydrogenase (NADP+ dependent) 1-like): involved in, IMP PMID:23267094
- Tbx1 (T-box 1): involved in, ISS; ISO; ISS PMID:9268629
- Ndst1 (N-deacetylase/N-sulfotransferase (heparan glucosaminyl) 1): acts upstream of or within, IMP PMID:16020517
- Lhx1 (LIM homeobox protein 1): involved in, IMP PMID:14695376

GO term: embryonic viscerocranium morphogenesis
The process in which the anatomical structures of the viscerocranium are generated and organized during the embryonic phase. The viscerocranium is the part of the skull comprising the facial bones.
Identifier: GO:0048703
Synonyms: embryonic pharyngeal skeleton morphogenesis
Parent terms: is a embryonic morphogenesis; part of embryonic cranial skeleton morphogenesis
